Organism: Danio rerio
Source: ZFIN single-gene phenotypes, by affected structure or process
Aspect: molecular function

Genes whose perturbation gives this phenotype (1):
- uba7 (ubiquitin-like modifier activating enzyme 7): (decreased occurrence) uba7<swu52/swu52> ZDB-PUB-220209-18

Phenotype: ubiquitin binding
Binding to ubiquitin, a protein that when covalently bound to other cellular proteins marks them for proteolytic degradation.
Identifier: GO:0043130
Parent terms: is a ubiquitin-like protein binding
